MP:0004542 impaired acrosome reaction
Mus musculus, Enrichr library MGI Mammalian Phenotype 2017

Set type: genes associated with a phenotype

Genes (21):
- Mfge8 (milk fat globule EGF and factor V/VIII domain containing)
- Prss21 (serine protease 21)
- Catsper1 (cation channel, sperm associated 1)
- Prnp (prion protein)
- Taldo1 (transaldolase 1)
- Cplx1 (complexin 1)
- Atp8b3 (ATPase, class I, type 8B, member 3)
- Odf1 (outer dense fiber of sperm tails 1)
- Glrb (glycine receptor, beta subunit)
- Glra1 (glycine receptor, alpha 1 subunit)
- Prnd (prion like protein doppel)
- Apob (apolipoprotein B)
- Adcy3 (adenylate cyclase 3)
- Smcp (sperm mitochondria-associated cysteine-rich protein)
- Nectin2 (nectin cell adhesion molecule 2)
- Oaz3 (ornithine decarboxylase antizyme 3)
- Plcd4 (phospholipase C, delta 4)
- B4galt1 (UDP-Gal:betaGlcNAc beta 1,4- galactosyltransferase, polypeptide 1)
- Tnp2 (transition protein 2)
- Slc26a8 (solute carrier family 26, member 8)
- Kcnu1 (potassium channel, subfamily U, member 1)
